# PMC7242345-41467 2020 Article 16162.nxml--ERBB2 ERBB2

Organism: Homo sapiens
Source: Enrichr library Rummagene kinases
Set type: gene sets mined from supplementary tables of open-access papers
Resource: https://rummagene.com/

Genes (12):
- CDH1 (cadherin 1)
- CDH3 (cadherin 3)
- CHGB (chromogranin B)
- CNN1 (calponin 1)
- CTSE (cathepsin E)
- DES (desmin)
- DSC2 (desmocollin 2)
- KRT5 (keratin 5)
- KRT7 (keratin 7)
- NR3C1 (nuclear receptor subfamily 3 group C member 1)
- PDCD1LG2 (programmed cell death 1 ligand 2)
- ZEB2 (zinc finger E-box binding homeobox 2)

Study: PMC7242345
